Organism: Drosophila melanogaster
Source: Alliance of Genome Resources disease annotations
Evidence codes: IEA electronic annotation

Associated genes (1):
- Pvr (PDGF- and VEGF-receptor related): marker via orthology, IEA based on KDR (Hsa) | implicated via orthology, IEA based on Kdr (Rno)

Disease: adhesions of uterus
A uterine disease that is characterized by the presence of scar tissue which attaches the uterus to another structure.
Identifier: DOID:13812
Synonyms: band of uterus; intrauterine adhesions; intrauterine synechiae
Parent terms: is a uterine disease
